Organism: Homo sapiens
Source: Harmonizome dataset CTD Gene-Disease Associations (part 1 of 2)
Set type: disease
Association: gene-disease associations by manual literature curation
Measurement: association by literature curation

Genes (4759):
FSHB BRWD1 CGA DICER1 ESR1 PIWIL4 PIWIL3 STAR CAT CYP11A1 IL1B SOD1 CASP3 GSR CYP1A1 CCND1 BAX LHB BCL2 TNF GPX1 MAPK1 GSTP1 AR MAPK3
BDNF RELA CASP9 CYP2E1 DDIT3 TP53 CYP1A2 NR1I2 CYP3A4 BCL2L1 JUN HSPB1 CYP17A1 HSD17B1 CYCS CLU EGR1 CCND2 NOS2 CDKN1A SOD2 NR3C1 ABCG2 HSPA1A FOS
PGR HSPA5 NFKB1 CYP19A1 HMOX1 VEGFA ESR2 CEBPB STAT3 CREB1 IFNG MYC ALB PCNA IL4 VIM IL10 FAS FN1 SLC2A2 NFKBIA GADD45A HSP90B1 MAPK8 IL6
CALR CTSB C3 HSPA4 AKT1 HSPA8 GSK3B GAPDH HSP90AA1 ACHE PTGS2 CCND3 IL2 GSTA4 ABCB1 GPX3 MAOA NFE2L2 IGF1 CXCL10 ACTB GPT EGFR NQO1 SERPINE1
NR1I3 HMGCR CCL2 CASP7 GJA1 STAT1 DNMT1 HSD3B1 CYP1B1 TPM1 AHR DUSP1 PHGDH MT2A COL1A1 TJP1 TNFSF10 GSTM2 PPARG ID2 GCLC CYP2B6 IGF1R APAF1 ICAM1
BAD TKT ALDOA ATF3 CDKN1B CASP1 HPRT1 HSPE1 MGST1 CEBPA IGFBP3 CDK4 CDH1 FSHR PARP1 IFITM3 PRKCA MMP2 TRIB3 MAP2K1 BTG2 GSTA2 TIMP3 G6PD EPHX1
APOE CDK2 HDAC1 TSHB CKB FASLG ANXA5 ALDH2 APOB DUSP6 MGP PRDX1 DHCR7 NR5A1 IRS1 THRA ODC1 CASP8 HSP90AB1 GOT1 PGK1 ACOX1 NR4A1 IDI1 TSC22D1
CHEK2 PSMB4 HSPD1 GSTM1 PDIA3 TGFB1 ALPL CTTN SHBG SGK1 GSTA3 SLC3A2 HIF1A DNMT3A IGFBP5 TFF1 GSTK1 MT3 CCNA2 HMGCS1 FABP3 PDGFRB CASP2 HSPA9 H2AX
PMAIP1 SCARB1 PHB1 LDHA FOSL1 S100A6 LHCGR SREBF1 CCNB1 HBB GATA4 STXBP1 BCL2L11 CITED2 IER3 PRDX6 MDM2 CCN1 GGT1 ANXA1 MT1A KDR GSTA1 CYP3A5 APP
HSD17B3 POR HSPA1B SELENBP1 CTNNB1 ALAS1 DDX39B AQP3 CCNE1 ACAA2 BMP4 BID CRYAB PRDX2 ENO1 CCN2 MFGE8 LCN2 JUNB ECH1 NR2F2 ATM ABCC3 SORD RAB14
CD44 PIM1 DDIT4 VLDLR DHCR24 CTSD CXCL8 TSPO HSD11B2 COL1A2 VCAM1 GPX2 BLVRB ABCC2 IGFBP2 CDK1 HES1 CUTC MAP2K2 GATA6 TH FKBP4 TXNIP SOX2 LMNA
UBC LITAF SOX4 DIO2 GSS CFI EEF2 GPX4 INSIG1 LDLR SPP1 MDK PDIA4 ACTA2 F2R PRLR MAPK9 RBBP4 CRP SNCA CXCR4 TTR IGFBP4 XBP1 THRB
KLF6 ATF4 SERPINF1 CPT1A SLC6A6 NFIX CAMK2A GUSB CD14 S100G HSD11B1 GAP43 MAP2K3 GMNN BNIP3 ENO2 OGG1 MAPK10 AMPD3 CBX5 DNAJA1 MYH7 GLUL ARHGDIA XIAP
KLHL24 RRAD CP CCNG2 PTK2 EPHX2 DSP YWHAE GALR2 KLF9 KRT18 CDC25B ARNT ID3 GADD45B CLCN3 FASN GAD1 BHLHE40 GSN ID1 ZEB1 POU5F1 RAF1 ATF2
KRT8 PDGFRA SRXN1 SLC29A1 WT1 RAPGEF2 ITPR1 STAT2 DHRS3 MSMO1 MMP9 ACAT2 EIF5 KMT2A SLC12A2 CDH2 NPC2 DRD1 GSTT1 PHLDA1 CBR1 MBP PSMB2 MKI67 PRMT1
TIA1 ASS1 NR4A2 IGFBP7 CCN5 ERBB2 CD59 GRB10 FDXR MAPK14 AKT2 SP1 GSTM3 EGR2 ATF6 ERBB3 GADD45G NR4A3 UGT1A1 EZR PSMB8 CAV1 CREBBP NOS3 THBD
GSTT2 PEBP1 PSMA2 ACE SOS1 UBE2L3 DNAJA4 RBP1 ABCC1 GNRH1 S100B C1QA HSPH1 IL4R MEST PDCD4 NPM1 MSH2 SCD RGS2 MVP INHBB PPARGC1A ALDH1A1 ADIPOQ
CLCA1 ATP5F1B HIPK2 ZFP36L1 S100A8 CA2 MET CDC20 TPI1 FADD PLAU COL6A1 FGG SLC11A2 DDC CYBA ATP5PD CXCL1 ANXA3 LEP PHACTR2 IL1A ACLY ENO3 ALDOB
STK17B DLC1 CCNG1 TIMP1 GPD1 KEAP1 SLC7A11 SOAT1 ASNS EDN1 PPIB COL6A2 AGRN ACAT1 ALCAM ERCC1 G0S2 VCL GSTM4 MPO SPSB1 TNFRSF1A ARG2 B2M DNAJB9
NR1H3 PRL ARHGDIB SRC RND3 MGST3 MCM7 LGALS1 SLC10A1 FDPS DLG5 GCLM SLC40A1 PSMB10 MDH2 TAGLN2 CFD CDKN1C COX7A2 EIF4G1 PDLIM1 CELF2 INHBA PTTG1 CYB5A
NUPR1 SLC2A3 RRM1 NFKB2 NEDD9 CST3 SLC1A3 COX5A ENTPD5 GPAM CPT2 AKR1B1 KLK3 IL18 CASP12 PLAT PTEN FKBP5 PLAUR ERCC5 LY6E CTSC UGCG RB1 HGF
NME1 PTPN6 VCP EIF2AK2 MAPT FOXO3 PCK2 SQLE AK1 CALD1 RPS6KA1 MSMB KLF5 SOX9 RPS19 TUBA4A TF TFRC PDGFA SPARC DNMT3B SF3B1 EDNRA SKP2 GPNMB
TXN PLPP3 TIMP2 FABP4 JUND SELP ACSL5 BHMT MAP3K12 AKR1C3 SQSTM1 FAT1 LMCD1 NOLC1 NINJ1 SAT1 FAM107A IGF2R TCP1 CSRP1 CXCL12 NCOA2 GSTO1 PER2 KLF10
GRIN1 TNFSF11 BAG1 PSMA4 DHRS4 MARCKS ERN1 NCF2 VDAC1 CD86 MAP2K6 PTP4A1 RAD51 PRKCB LPAR1 RSAD2 ANGPT1 FMO5 GFAP ITGB1 TNFRSF11B DCN DNAJB4 LPL HNRNPR
EBP CXCL9 MCM5 RARA THBS1 H1-10 PRMT3 ELOA MGLL NFAT5 CD47 GNA12 TERT RFC3 NCAM1 KIF1B HOMER1 SERPINA1 ORC6 HSF1 TXN2 KRT15 LSR THY1 SIRT1
ACSL1 ABCA1 NEFL EGF CFLAR CRH LYN PLOD2 BCAT1 COL6A3 NANOG ATP5F1E SRSF3 IARS1 PHLDA2 FGB AGT CCNB2 BECN1 LRRFIP1 GBP1 DBP ORM1 PLIN2 DRD2
OAZ2 PHF14 TNFRSF1B COL3A1 CYP2D6 PLAAT3 DDR1 EDNRB EGR3 OCLN MYH6 NGF NOX4 SLC2A1 RPS27 BIN1 ST13 ME1 AQP4 NRP1 MCM2 NAMPT CDKN2A NDRG1 HELLS
CKM GNA13 SERBP1 AURKA PPP3CA SLC31A1 MTHFD2 RPSA PPA2 ARF3 MKNK2 FZD7 TPP1 PTMS ASPM FOLR1 APOA1 IL5 GDF15 CES1 F3 PIR ATRX KLF2 PRDX3
ISG15 DNAJB1 FMO1 NUDC GLG1 ARL5A GCH1 STOM TK1 DNAJA2 CCNE2 ATP5MC1 GLRX CD74 IGFBP1 MGMT STOML2 CD2BP2 NT5DC2 NCOR1 CS RPS27L PROC CTH BMP2
DGAT2 CCL5 BSG MCL1 STIP1 ACP1 CEL CAST GNRHR CFB DIO1 SHPRH BNIP3L MTCH2 N4BP2L2 FLNA CAPZB PVALB SLC35D1 EIF4A1 PSME1 HK2 FYN CYP2A6 MB
BCL2L2 MAFK SLC27A1 ATP8B1 PNRC1 SELENOW SIK1 CES2 TUBA1A UGDH PDIA6 CD9 PAFAH1B3 AGPAT2 PIK3R1 TMPO ABCC5 ALDOC CDH11 H3-3B PAFAH1B1 HSD17B10 DUSP5 TNFAIP2 FCGRT
DKK1 ARG1 ATP2A2 CAPG COL4A1 PSMD11 POLR1B GPI NDUFS3 E2F5 DAD1 BIRC5 CASP6 PSMA1 SNAP25 TLR3 F2 ABCC4 PKM SLC30A1 HADH PSMB3 FKBP1A FBLN1 RPA3
IER5L COMTD1 CDC27 ZFAND5 NME7 TGOLN2 BUB1 CDC42 UCHL1 PRKAA1 LTF BBC3 EPHA2 ALDH7A1 DHPS ACTR1A HSD17B4 SLC7A5 CDC14B MAP3K5 MAP2K7 PRKAB2 DPP4 PPARA CYBB
PAM ERCC2 SULF2 DFFA MX1 PTPRF RXRA JAK2 CHUK ACO2 BUB1B ACACA SERPINA3 ADH4 MLH1 PRKAR2A APEH SLC25A30 FANCC ADRM1 COMT BIRC3 SRD5A1 CDKN2B POSTN
BIRC2 SERPINB2 PLAC8 TRIM24 POLE GALM GNAO1 PAX8 SERP1 TARS1 GH1 CFH FGFR4 CDKN3 UNG TXNRD1 RRM2 ANGPTL4 CYP27A1 ATP1A1 KRT17 VIP RPS25 CD82 UQCRQ
TPR SRSF7 IRF3 IGF2 DIABLO PLK2 ALAS2 AHNAK EPAS1 IL12B EEF1D FZD5 ZYX CSF2 F2RL1 ERP29 HNRNPA2B1 SF3B4 KLF4 HMGB2 SLC1A2 SLC2A4 PSMB5 DDAH1 ACOT2
EXOSC2 CD151 MARCKSL1 PSPH FOXO1 BRCA1 ATF5 TUBB6 NFIB EIF4EBP1 PDGFC PSMD4 NOP56 PRKAB1 LIMA1 TRIM16 PTPRG F11R CD36 CTSA DGCR8 SMURF1 TRIP10 DAB2 VASP
LSS TOP2A SULT1A1 PON1 PDP1 MAP4 EFHD1 SULF1 GULP1 TRIB2 BAAT FGA ITGAV HSPA4L UGT2B17 VNN1 ETS2 SDC2 HADHA VCAN IKBKB EPHA3 HDAC7 DET1 RPL26
PFN2 MRPS6 DFFB DPYSL4 ABCF1 VAT1 ACADM NEK2 MUC5AC SDHA NOTCH1 ZFP36 XDH E2F1 POMC HSD17B11 CAVIN3 LAMP3 TRAF4 FGF2 CDKN2D AKAP12 TRAP1 P2RY1 PLCB4
DMRT1 IRAG2 GNG5 POLR1H RHOB GRIN2B BCHE TAP1 CCNA1 ZWINT NES CYP2C8 HRAS PSMB6 MAPK13 AK3 EIF3A OPRL1 GLI1 DDX17 MMP14 PROS1 NREP ATP5F1A CSTB
FLT1 MXI1 ADH5 LRG1 ARPC1B E2F3 ITPR3 ITGA6 HMGCS2 RBP4 UGT1A6 CTSL CTSK CHAT GBP2 GCNT2 GCHFR SOD3 ALAD GSK3A ACADS TPM2 SCARB2 UQCRC1 CARS1
HTRA2 KIF11 TSFM UBR4 PGM2 PEX3 BICD1 UCP2 ETFB TM4SF1 SLC25A1 ACSL6 GM2A VWF TCF4 CHAC1 HDC EPCAM EREG SORBS1 HNMT ALDH5A1 TTC3 LOX ITPK1
EIF1AX GPHN PRRC2C GAL WEE1 CYP7A1 AIFM1 COX5B GLDC ANKRD12 TIPARP TNFRSF10B FAM50A GNG10 TRPC2 SULT1E1 EMP1 RAD50 HERPUD1 C8A BAG4 USPL1 ERAP1 MYL6 FABP6
COPE LGALS3 RPS6 WFDC2 ENDOG PSMA5 DPYSL2 ATP1B3 GDA XRCC1 MMP7 STC2 PSMD12 TRAF6 PPP1R10 PTPRD PIK3R6 EIF4E CPA1 NIT1 AGTPBP1 KHDRBS1 PPP2R5E BBS4 PTHLH
TPM3 MAFF LOXL2 PLS3 SLC39A4 PDLIM7 ATP6V1A VPS28 IL11 ABCG1 GAS6 TYMS CDC25C PRKCE ATP5ME MR1 EIF4G3 PNISR DEDD KIT SOCS2 SRSF2 NSDHL ATP5PF NDUFA13
EPN2 GEMIN4 MYLK STK4 RBM5 DNAJC2 RPS16 CLDN1 MPDZ CTSH PWP1 AK2 PA2G4 POLD1 P4HB IL6ST SERPINH1 APEX1 ADM TNFRSF21 CSNK1A1 MCM4 P4HA1 CSF1 FERMT2
CCAR1 BAZ1B BAG3 FOXP1 PSMC4 JAK1 BRCA2 CYP51A1 TGM2 TLR2 G3BP1 GTF2H1 RAB5A EDF1 REV3L PMS2 SERPINF2 HTR5A NIPSNAP3A CLDN11 PLD1 PROCR CKAP2 EEF1G TUBB
LUM ATP1B1 SLC16A3 PAICS CPS1 KRT19 ROCK1 ITGB5 SFRP2 SNAI2 AMH TOMM40 PELO PSMB1 NRAS CES3 CSK BRMS1L TMPRSS6 CYP26A1 PSMA3 LPCAT1 RBM25 CAMK2G PMS1
STAG2 SYNGR1 MLEC IFRD2 GPX7 CAMK2B OSMR EFNB2 GNAI2 PTPRC NDC80 GHR MMP1 CKS1B MAPKAPK2 PSAP GPER1 ASAH1 LCK CSNK2A1 CD69 PSMC5 ADD3 PPP1R15A EXT1
PSMD8 GALNT1 TRA2A NCALD RAI14 EHHADH CYP2C9 COL5A1 MAP2K4 DUSP10 SLC25A4 NFIA TGFB2 HSD17B8 BRD1 KCNJ10 MIR27B TERF1 TMEM106A USP4 ENPP2 NTRK2 HNF4A RND1 NHERF1
STEAP1 NDUFA5 PRKCQ PEA15 BTG1 NCOA1 CREM CYP2C19 AKR1B10 S1PR1 YBX3 BRD2 GNB2 GPR137B CRYM RHOBTB1 MYOF CNST PDSS2 HOOK1 NDUFA12 CBFA2T3 AK4 MAFG OSGIN1
GLUD1 MYBL2 GPD2 CENPE GUCY1A1 SOCS1 COX6C PAK2 SORBS2 IFRD1 PSMA7 MYH11 C2 HIVEP2 ABAT PPP6R2 MAP3K8 PGAM1 STARD10 GTF2A2 CREB3 CRIPT DPYD USF1 TCF25
APOC2 DHX9 CABLES1 HMGCL IFITM2 RNPEP ADIPOR2 DGAT1 MDH1 A2M EGLN3 IFIT3 LEF1 DECR1 PPP3CB ADRA2C ILF3 UBA52 TFDP2 PZP SPINK1 LMAN1 RPS10 CCR6 INSR
EZH2 CXCL2 OGFR MOG GTF2H2 LDLRAD4 GALR1 MCOLN1 SUSD3 FBXO2 INPPL1 NEK1 TNFRSF12A PSMB7 PFKFB4 LTBR TNFSF4 ENPP3 RRS1 HMGB1 NDRG2 TAGLN SLC16A1 RGS16 MEF2C
LTA4H ANP32E DAPK3 GRINA ARRB1 EIF2S2 PTPRO EFNB1 CDR2L NTPCR PGD SFN CHST3 GTF2F1 EXOC4 PROM1 ACSL3 CAPN1 FAAH MMP3 PPAT USP14 CREG1 SET RBM39
PSMC1 PPP3R1 ABCB4 FBXO30 ABHD2 PPP1CA NRIP1 SPTBN1 LBP RBL2 TAC1 FDFT1 TYMP AGER ALDH6A1 KIF23 SFPQ HDAC3 PRF1 ATP5PO MAPK11 RIOK3 PRKCH IL1R1 NOTCH4
HNRNPM SSPN MTHFD2L PKN2 SHISA5 CLNS1A UBAP1 PIK3AP1 FKBP8 PDK4 FBN1 COL18A1 ADA SEC61A1 SERPINA6 RPL7 RHOU NR2F6 ETFA EIF4G2 DNM1L UQCRC2 GDF10 HIVEP1 TP63
PRKCD IGLL1 MOB3A PRNP S100A9 DDX24 RPS21 RNF146 NDUFB9 RPL36 RBM4 SEPTIN7 AQP9 ACTG1 CFL1 DSC2 HNRNPK ABHD4 PPARD HSPB8 MYL9 ELK1 EIF2A CDK6 PTGS1
GLIPR1 LY96 CH25H DLG1 MAP4K4 CRIP2 SLC25A5 FBXO32 CCL20 CKMT2 NUP98 HSF2 BAG5 GALK2 CHD4 PHKG2 MTF2 DCPS MUSTN1 CCL3 BCL6 MAP2 S100A10 SMAD7 TFAM
BASP1 CSNK2A2 PSMC3 NOS1 TGFBR2 MAP3K1 TYW3 NID1 STAT5B SERINC3 CAD DLAT CDK5 BCL10 SUCLG1 HNRNPD BAG6 BIRC6 NOD1 DNAJC7 PLA2G4A RXRG CD40 HSD17B2 EMP3
KRT7 CACNA1C APLN SMARCA4 RBPMS STMN1 CD55 HAMP GJB2 GSTM5 PLCG1 MBD4 NIF3L1 XIST PDCL3 ARPC4 STX6 COXFA4 DNAJC1 NAGK BCO2 TP53I3 RAD51C COL12A1 ESD
MRC1 MSN ILK METAP2 SMAD3 EPO FOSL2 HSPA2 ANXA2 PTPRCAP SPINK4 RPUSD2 PFKL SLCO2A1 ADH7 PTN ISYNA1 GLA FAH F8 MRPL49 PITPNA RUFY3 MXD4 TLN1
SLC35B1 ACIN1 GFM1 ACO1 IRS2 IL1R2 RAC1 TGFA PDK2 HOXA1 PSMD1 EGLN1 MED1 TPO RAMP1 IVL PTGER1 GFRA1 KL GOT2 DAPK1 PKLR IDH1 JAG1 NPPB
FECH FLRT3 SLC4A4 AEBP1 AS3MT TCF21 PEX11A RNF145 AHSG SNX16 RRM2B IGF2BP3 ARSB CORO1C CROT FOXA1 ZCCHC2 PTPRA WASL APOBEC1 TUBB2B PPM1G RPL27 FZR1 PMP22
SLC6A3 SEC14L3 LAPTM4A GLRA2 ZC3H7B FUBP3 OLFML3 JUP PHEX PSMC2 IER5 IFITM1 CSRP2 PDIK1L MTF1 PSAT1 CX3CL1 CDKN2C SEC14L2 EWSR1 BLVRA NAA15 PLEKHO1 SLC5A5 ITGB3
FST BCLAF1 LAMB3 BTG3 TST USP2 FABP5 PIK3CA ANAPC1 PPP1R14B ERCC3 PIK3R2 PXDN INTS6 CIT MED13L SUB1 PTPRN2 GIPC1 RNF19B ARID2 TNFAIP6 PLA2G2C CAMKMT POLL
TNS1 RBM7 TOB1 DLD RWDD4 COQ8A CD99 AKR1D1 SF3A2 KIF20A IL1RN FOXN3 DNPH1 SH3BGRL PCYT2 DARS1 STK10 HSPB7 REV1 CNN2 PKP4 STAU2 MLLT3 SSBP1 TSEN2
SATB1 IRAK1 IER2 SRM IL7 TLR4 TGFB3 XPC CLIC4 WARS1 COL5A2 KYNU FBXO5 GRIA2 ACTG2 PGF ELOVL5 ENC1 ATP5F1C RASA3 MAPK4 WNT7A DLG4 STK38 ZNF180
EHBP1 VASN PARVA SOCS3 CRABP2 SERPING1 RHBDD3 CNOT9 GTPBP8 RFXAP PDE12 GSTA5 S100A4 AREG NCF1 SMAD2 CD80 PDE4B PSMB9 PVR RARG MALAT1 TSC2 GCNT3 PLD3
NIPBL PSMD6 TBK1 KPNA3 REEP5 SDHC SMTN UPF3B IRX3 MAP3K4 ESPN DRAM1 GCAT GPATCH4 ZMYND8 LIF ADORA2A ELOVL6 MMP13 ALDH1B1 ACADVL TMSB10 ACADL GNAI1 SELENOP
IL2RA TSC22D3 COL14A1 MAPK8IP1 EFEMP2 VIPR1 NFE2L3 GCGR FAM111A NDUFB2 RBM14 AGL PSME3 ELOVL1 PTPN11 SCD5 HSD17B7 BMAL1 STAT6 PAPSS2 ADH1A HTRA1 PINX1 CUZD1 CUTA
UROC1 SELENOF RAB22A TAF6 SYNCRIP AXL NAP1L1 ID4 KRAS FTL PTGR1 AARS1 CLEC10A LNPEP CSRNP1 MATR3 CAVIN1 CHEK1 UBE2C DLGAP5 BCL3 GRIA3 MGST2 NUCLEOLIN TFPI
SLC1A4 ALDH3A2 NFYA NR5A2 WDR1 HSPA1L HSD17B13 APOD ALDH1A3 PPP1R2 SGTA GLRA3 H2BC5 PML AKR1C4 TENT5A NARS1 TENT4A CRAT TFF2 BCL2L12 DOCK1 ZNF148 KPNA6 TRIM21
FXYD7 HGS AZI2 GAPVD1 ORC2 HS2ST1 EIF2S1 GRIN2A ATP7A XRCC5 CDCA8 SREBF2 RTN4 RNASE4 MAP1LC3B RBL1 ADCY6 CTNND1 CYP2J2 MMP11 ARL4D PMVK IFI6 NAB1 IKBKG
POLE2 AURKB NR1D2 KRT10 USP34 UBD GEMIN2 NAGLU GRM6 OXT GPR107 RPL38 SENP2 FGFR1 LUC7L2 LSM7 PIGK BIK CCHCR1 CEACAM1 SLC4A7 CD3D CSNK2B OGN MACF1
NEXN MYBL1 DAP3 YAP1 RAB8B CYP3A7 FHL2 FHL1 ANPEP ECI1 ATP2B1 RPS6KB1 PDPN CUX1 GRK3 CENPK ITGB3BP TAF1D NUDT4 XAF1 PIGR ATP6V1B2 NDUFAB1 ARAF CIRBP
ACSL4 OAT FGFR2 LHPP SLC25A39 ANAPC4 PWP2 SNRNP200 GTF3C1 TM7SF3 DTWD1 IRF2BPL SMG1 MYO9A SPPL2A CDK10 NUDCD1 PDIA2 SPOCK2 PAK4 NLK RBM43 FBXO22 RASSF1 F7
SLC1A5 DUSP4 AADAT SULT2A1 B4GALT1 ETNK1 GMFB CCT7 CHGA PRKCI RRBP1 SLC41A2 PROX1 RORA CANX CYP4B1 SIT1 IPPK LIPT1 DHFR ADORA1 IRF1 PLA2G12A SLC27A2 CCNH
PYGB NT5E FTCD TYRP1 SLC15A2 GAA CD40LG CLDN4 IRF7 ACTA1 DDX3X SUCLG2 IL13 CCL7 EPB41L2 FILIP1 MSH5 GLOD4 CNPY2 MED30 SCTR TAF5L IFNAR1 MOCS2 QTRT1
CDC16 GFUS NFKBIZ RARB G6PC1 MIF EEF1A2 NCOA4 BSCL2 GLB1 APOM ECM1 PTBP1 RRAS CDH3 PPM1A TSPAN8 CGB3 IGFBP6 AOX1 KITLG MAF SNAI1 RXRB PON2
MVD ACP5 NRCAM SIAH2 SCGB1A1 APRT PLP2 RPS6KA2 SDCBP CACNA1A UGP2 RSRP1 PPP1CB SEPHS2 FRAT1 LCP2 PI4KB MPHOSPH9 MUC13 RGS13 AGPAT5 SETD6 PARD6B HAUS4 SIRT5
SNX4 ATP6AP1 MRPL2 EID3 TSPAN1 USP47 SESN1 COL2A1 HBEGF MSH6 EVI2A XRCC6 INMT MAPK6 RECK SCPEP1 STX3 TRPV1 TTN IL17RB NFATC3 IQGAP2 ALDH9A1 RPN2 NEFM
CTSS PRKDC TLR10 DRG2 UCKL1 SSNA1 CCL4 PTGDS SDC4 FGF1 FANCG SKAP2 NDUFV2 EMP2 CLIC1 IREB2 FZD1 COTL1 MFAP4 TCF7L2 HSDL2 ASB9 CRYZL1 H3-3A PDCD11
GNPTAB NXT1 ARHGEF17 TMEM63A CLPTM1 U2AF1 ADAR CSN2 FASTKD2 RAB38 DES LIPC CHRNA4 UNC5B GSDME GNE HNRNPU ASL ENG SP3 PSMC6 TMT1A CD4 RPS2 BAZ1A
GRIA1 MAOB RAN PECAM1 PLCB1 ARC NRARP UBL3 FBXL5 MRM3 PRUNE1 DKK2 GOLIM4 DNAJA3 FERMT1 NDUFA9 TRPC4 SUZ12 XPNPEP2 E2F4 SLC25A16 EIF3I ZFX MLF2 TBC1D8B
VEZF1 RUNDC3B CFL2 ECI2 MLX PRKCG TGFB1I1 NASP FADS3 GPRC5A DDIT4L CYP2F1 PLA2G2A IFNB1 NTF3 PTGER4 PRKAR2B CALU MME TSHR GPT2 C1S CSNK1D RBBP6 CLDN5
TBL1XR1 CAPN2 THOC7 GFI1B SNRNP27 PLEKHJ1 KBTBD6 INTS13 SPCS1 RPS29 PITPNB SLC18A2 EPB41L3 RAPGEF6 CD27 CHIC2 DNPEP TMEFF1 PSMD5 BRD4 ASH1L PPCS ATP6V0B NDUFB5 ABCA3
CDC73 RPL39 OSBPL8 CPT1B SPSB2 MRPL9 MTMR7 ATP5PB THOC2 CBS MAGI2 PAN2 PDX1 HSD17B6 PABPC1 IFI30 NFKBIE QSOX1 CHPT1 LAPTM5 DUSP2 HAO2 EP300 ATP7B FTH1
FABP1 AKR1A1 AGXT UBB TOP2B FBN2 CCT3 COL4A2 MBL2 MYH9 OPTN DDB2 ALDH1L1 PIK3R3 PGM1 KAT2B IVD LIPG ZCCHC24 TPD52L2 NFS1 CHAC2 MYL12A KAZN PTBP2
ITPA EMCN NDUFB4 KDM5A CAP1 MED10 SART1 SRR DMTF1 YPEL3 LRPPRC NR1D1 LDHB GATA3 GRB14 H19 FZD2 RRAS2 NIBAN1 LSP1 SRGN GRN GJB1 AGTR1 ZNF519
NBN SHMT1 IFT38 HYOU1 TMEM222 RAMP2 SPON1 GRPEL1 H2AC6 RETSAT VDAC2 FAM135A CR1L ZC3HC1 DGKZ SAMM50 ABTB3 UGT2B28 RPL14 MCCC1 PLCL1 EBPL SSB PDAP1 NEDD8
GNL3L STK38L AP3M2 GLRX2 PEG10 USO1 GALNT2 NFX1 EPHB3 HSPBAP1 CCDC68 STRIP2 AIG1 MTDH TBC1D1 PES1 UGT1A9 SIRPA ANP32A PRKACB H2AZ1 SERPIND1 LCP1 PXN WSB1
CNN1 HPSE BGN CD38 PDYN AFP ITGAE PLCD4 RAB5B ITM2C ITM2A PTGES3 FIS1 OTUD7B MGAT1 PLAAT4 CD3E MASTL GNG12 MAD1L1 ASB13 UNC13B PPP1R9A PRICKLE2 RNF213
RPS18 MEOX1 PSME2 DOK4 BCL11B AP3M1 FAM110B VHL BAMBI CCT2 ENPP1 IRF9 C9 TPT1 RET PTGES ROCK2 TMSB4X IHH ANXA6 SAA3P MX2 OXTR SSTR2 LAMA5
TPD52L1 TXNL1 MYLIP IVNS1ABP LAMA3 BAK1 SI CLDN18 ADCY3 FANCL UBA2 CHCHD3 EPHA7 MRPL19 BUB3 SKI CD99L2 METRN GPR19 RSL1D1 ME2 MOXD1 AKTIP PADI2 ARPP21
WASF2 PPP4R3B KTN1 AP2M1 CERT1 DDX18 TRMT11 DSTN UXS1 SMG5 ADRA1B CTDNEP1 ARMC6 PARS2 BBS12 LEPROTL1 SYNGAP1 DHRS13 POLDIP3 LYRM2 AIF1 PPIF FUS KIF15 SORT1
IFIT2 GREB1 GINS2 FMO2 SELE XRCC3 GLO1 OGT PTGIS PLSCR1 MELK GAD2 PDE4DIP H1-0 P2RY2 SLC22A5 PLK1 TNC WNT10B ZIC1 GDPD5 SCAF11 NPEPPS NSFL1C GDE1
WLS QKI RYBP SRSF6 PDE9A PI4K2B TEP1 KIF5A SNU13 GCK PCK1 MTUS1 APOC1 LGALS3BP TRAF2 RBM3 NCOR2 ADK ELF3 IDH3A CXCL11 CYP24A1 FADS2 LAMP2 GRB2

Gene list: Oligospermia
Link: http://ctdbase.org/detail.go?type=disease&acc=MESH:D009845
